PMC3218904__F1
Homo sapiens, Harmonizome dataset PFOCR Pathway Figure Associations 2024

Network pathway analysis of up-regulated genes in the gene category immune response (Pathway Figure Optical Character Recognition, )

Study: PMC3218904
Link: https://pfocr.wikipathways.org/figures/PMC3218904__F1.html
Set type: pathway
Association: protein-pathway associations extracted from figures in published literature
Measurement: association by literature curation

Genes (26):
HLA-F, TAPBP, ETNK2, MDFI, KCNC3, HNF4A, ATN1, CBFA2T3, LGALS3, ANXA11, XPNPEP2, APH1A, LILRA2, HLA-E, PTPN6, DNAJC14, GSTCD, CXCR4, PARP4, SBNO2, ENTPD1, HERC3, CLEC4E, SLC16A6, CES2,
DGKD
